# severe congenital neutropenia

Organism: Xenopus laevis
Source: Alliance of Genome Resources disease annotations
Evidence codes: IEA electronic annotation

A neutropenia characterized by a maturation arrest of granulopoiesis at the level or promyelocytes and early onset of severe bacterial infections.

Associated genes (8):
- clpb.L (ClpB family mitochondrial disaggregase L homeolog): implicated via orthology, IEA based on CLPB (Hsa)
- copz1.L (COPI coat complex subunit zeta 1 L homeolog): implicated via orthology, IEA based on COPZ1 (Hsa)
- copz1.S (COPI coat complex subunit zeta 1 S homeolog): implicated via orthology, IEA based on COPZ1 (Hsa)
- csf3r.L (colony stimulating factor 3 receptor L homeolog): implicated via orthology, IEA based on CSF3R (Hsa) | marker via orthology, IEA based on CSF3R (Hsa)
- sec61a1.L (Sec61 translocon alpha 1 subunit L homeolog): implicated via orthology, IEA based on SEC61A1 (Hsa)
- sec61a1.S (Sec61 translocon alpha 1 subunit S homeolog): implicated via orthology, IEA based on SEC61A1 (Hsa)
- srp68.L (signal recognition particle 68kDa L homeolog): implicated via orthology, IEA based on SRP68 (Hsa)
- srp68.S (signal recognition particle 68kDa S homeolog): implicated via orthology, IEA based on SRP68 (Hsa)

Further genes annotated to more specific terms (11):
srp54.L, jagn1.L, vps45.S, was.S, gfi1.S, jagn1.S, g6pc3.L, srp54.S, was.L, gfi1.L, hax1.L

Identifier: DOID:0050590
Synonyms: congenital neutropenia; primary neutropenia; severe infantile genetic agranulocytosis; severe infantile genetic neutropenia
Parent terms: is a physical disorder; is a neutropenia
Child terms with annotated genes: X-linked severe congenital neutropenia (2); severe congenital neutropenia 7 (1); autosomal dominant severe congenital neutropenia (4); severe congenital neutropenia 5 (1); severe congenital neutropenia 3 (1); severe congenital neutropenia 6 (2); severe congenital neutropenia 4 (1)
